Gene set: PMC4859809 F2
Species: Homo sapiens
Database: Enrichr library PFOCR Pathways 2023
Study: PMC4859809
Set type: genes read from a pathway figure of a published paper
Resource: https://pfocr.wikipathways.org/

Genes (9):
- ATF1 (activating transcription factor 1)
- ATF1-PS
- ATF2 (activating transcription factor 2)
- ATF3 (activating transcription factor 3)
- ATF4 (activating transcription factor 4)
- DGCR8 (DGCR8 microprocessor complex subunit)
- DICER1 (dicer 1, ribonuclease III)
- DROSHA (drosha ribonuclease III)
- XPO1 (exportin 1)
